GO term: 2-(3-amino-3-carboxypropyl)histidine synthase activity
Species: Canis lupus familiaris
Database: Gene Ontology annotations
Description: Catalysis of the reaction S-adenosyl-L-methionine + L-histidine-[translation elongation factor 2] = S-methyl-5-thioadenosine + 2-[(3S)-3-amino-3-carboxypropyl]-L-histidine-[translation elongation factor 2].
Identifier: GO:0090560
Parent terms: is a transferase activity, transferring alkyl or aryl (other than methyl) groups
Aspect: molecular function
Evidence codes: IEA electronic annotation

Genes annotated directly (2):
- DPH2 (diphthamide biosynthesis 2): contributes to, IEA | enables, IEA
- OVCA2 (OVCA2 serine hydrolase domain containing): enables, IEA
